CEFAMANDOLE
Homo sapiens, Probes & Drugs

Targets (23):
- ALDH1A1 (aldehyde dehydrogenase 1 family member A1): biochemical pActivity 5.35
- APEX1 (apurinic/apyrimidinic endodeoxyribonuclease 1): biochemical pActivity 4.4
- BLAC: inhibitor; covalent
- DACA: inhibitor; drug target
- DACB: inhibitor; drug target
- DACC: inhibitor; drug target
- FBXO3 (F-box protein 3): biochemical pActivity 4.8
- FFP: biochemical pActivity 4.5
- FTSI: inhibitor; drug target
- LAP (Laryngeal adductor paralysis): biochemical pActivity 4.92
- MAPT (microtubule associated protein tau): biochemical pActivity 4.95
- MRCA: inhibitor; drug target
- MRCB: inhibitor; drug target
- MRDA: inhibitor; drug target
- NR1I2 (nuclear receptor subfamily 1 group I member 2): biochemical pActivity 5.78
- PGR (progesterone receptor): biochemical pActivity 5.41
- POLB (DNA polymerase beta): biochemical pActivity 5.0
- PPARG (peroxisome proliferator activated receptor gamma): biochemical pActivity 5.01
- PTPN7 (protein tyrosine phosphatase non-receptor type 7): biochemical pActivity 7.0
- SLC22A11 (solute carrier family 22 member 11): cellular pActivity 5.94
- SLC22A6 (solute carrier family 22 member 6): cellular pActivity 7.52
- SLC22A8 (solute carrier family 22 member 8): cellular pActivity 7.34
- TDP1 (tyrosyl-DNA phosphodiesterase 1): biochemical pActivity 4.8
